Phenotype: decreased saturated fatty acids level
Species: Mus musculus
Database: Mouse Genome Informatics, Mammalian Phenotype annotations of single-gene genotypes
Description: reduced concentration of saturated aliphatic monocarboxylic acids derived from or contained in esterified form in an animal or vegetable fat, oil or wax; saturated fatty acids commonly have a chain of 4 to 28 carbons which contains no ethylenic or other unsaturated linkages between carbon atoms
Identifier: MP:0005286
Synonyms: decreased saturated fatty acid level; lowered saturated fatty acid level; reduced saturated fatty acid level
Parent terms: is a decreased fatty acids level

Genes whose perturbation gives this phenotype (5):
- Ces1g (carboxylesterase 1G): Ces1g<tm1Reli>/Ces1g<tm1Reli> PMID:22806626
- Mirc13: Mirc13<tm1.1Mtm>/Mirc13<tm1.1Mtm> PMID:29093267
- Pex7 (peroxisomal biogenesis factor 7): Pex7<tm1Nbra>/Pex7<tm1Nbra> PMID:20060764
- Pklr (pyruvate kinase liver and red blood cell): Pklr<em1Appsc>/Pklr<em1Appsc> PMID:35988463
- Slc27a5 (solute carrier family 27 (fatty acid transporter), member 5): Slc27a5<tm1Asta>/Slc27a5<tm1Asta> PMID:16618416
